REST (RE1 silencing transcription factor)
Homo sapiens, ChEA3 tissue library, heart

Content: genes co-expressed with the factor in samples of this tissue

Co-expressed genes (300):
ARID2, NUP155, QSER1, TOPBP1, MCM8, BRIP1, SLX4IP, ZNF660, TET1, PRR14L, ZNF124, CKAP5, SMARCAD1, MPHOSPH9, SETD2, SUV39H2, KIF15, CBX5, KIF18A, PRKDC, POU2F1, LRP6, ZBTB34, FIRRM, RBL1,
CPAP, ZNF85, NUP153, KIAA1958, ZNF43, ZNF280C, LIN54, NIPBL, UTP20, CSE1L, GEN1, KDM6A, ZNF93, TNKS, ZNF678, WAPL, ZNF681, BAZ1B, ZSCAN12, WDR35, RFX3, DICER1, ZNF134, XRCC5, ZDBF2,
STRBP, CHD8, TJP1, FAT3, ESCO2, ZGRF1, CCDC138, DTL, ZNF644, CCDC77, SENP1, TCF20, DDX52, NUP50, RBM12, SP1, STIL, WNK3, ACVR2B, HELLS, MIS18BP1, FUBP1, ZNF35, CNOT1, ZNF792,
ZNF92, CIP2A, NDC1, POLD3, BNIP3P17, USP51, H1-3, DDX18, RAD54L2, ZMYM4, ZNF107, ZNF207, PDS5B, MSH2, ASPM, XRCC2, POLA1, EZH2, RP11-598P20.3, RBBP8, KIF23, ARHGAP32, ZNF195, INTS2, TPR,
TOP2A, ZNF852, SMC3, KIF24, NUP160, AGO1, TLK2, ANAPC1, APAF1, MEX3C, SMAD9, CCDC14, ZNF714, SIN3A, CCNJ, JMJD1C, ZNF730, U2SURP, FBXO5, N4BP2, PBX1, ZNF280B, BRWD3, GPATCH2, SLC35B4,
ADGRL2, CPSF6, ZNF606, PRRC2C, VEZT, KIAA0753, TRIM33, ZNF737, GSTCD, ICE2, ICE1, MAGI3, FLVCR1, RBM26, MCM10, RNFT2, PSMD10P1, MID1, ZNF254, WDR76, POFUT3, ZIK1, RAD51AP1, ZNF708, LRIG3,
SELENOI, DNA2, ZNF451, FGD6, EBLN2, MSH6, MASTL, EXO1, C4orf46, FANCD2, SMC1A, RTTN, SENP5, CENPE, CSPP1, CPSF3, NUP205, ZMYM1, ZRANB3, SKIL, ARHGAP19, RP11-255H23.2, JADE3, TIA1, CNTRL,
TTC17, KIF20B, ZNF623, TTI1, RFC3, CENPC, NEMP1, ZNF518B, ATP6V0A2, SPDL1, PUM1, RAPGEF6, RTKN2, ZNF551, ZSCAN25, CRNKL1, CHEK1, CFAP221, CEP162, MTF2, TBC1D31, NCAPG, ADAM22, CDK6, HAUS6,
PWWP2A, TP53BP1, STOX1, CDC7, SKA1, TPM3P9, DDIAS, LIFR, ZNF426, SGPL1, IPO9, ZNF138, MSL2, FZD3, FAM169A, ZBTB24, ERCC6L2, DMTF1, POMK, SPICE1, PAXIP1, ZNF614, ANGEL2, ARHGAP11A, WDR19,
BTBD7, GINS1, TCF12, CCNT2, TMED8, FANCB, ECT2, RANBP2, SFPQ, WDHD1, ZNF473, CTNND1, ANKRD17, PIK3C3, SPATA7, FANCI, ZFP62, RP11-777F6.3, HIVEP1, C5, SMARCC1, BPTF, GXYLT1, AASDH, MBTD1,
CTTNBP2, CSTF3, KIF4A, ZNF627, ZNF521, ZBTB33, PELI2, ANKRD45, ZNF571, HNRNPR, ZSWIM6, TCERG1, EXPH5, ZNF608, PYGO1, SF3B1, SPIN1, PPAT, HEATR6, TTC3, PCDH7, RALGPS2, SUPT20H, PLK4, RFWD3,
TPP2, NSD3, TAF2, CHD6, ZNF334, CENPF, MMS22L, CAPRIN1, MED1, MIB1, RPGRIP1L, PHACTR2P1, SIMC1, TRMT11, MTPAP, CLCN5, ZNF286A, SCML2, RFX7, RP11-420K14.6, STXBP5L, RFC5, ADAT2, ZSCAN29, CEP95
